Phenotype: increased collagen deposition in the muscles
Species: Rattus norvegicus
Database: Rat Genome Database, Mammalian Phenotype annotations
Description: accumulation of collagen within the muscles
Identifier: MP:0000731
Parent terms: is a abnormal muscle development

Genes whose perturbation gives this phenotype (1):
- Lepr (leptin receptor): PMID:33568522
